Gene set: icam3
Organism: Homo sapiens
Source: Harmonizome dataset GeneRIF Biological Term Annotations
Set type: biological term
Association: gene-biological term associations from literature-supported statements describing functions of genes
Measurement: association by literature curation
intercellular adhesion molecule 3. The protein encoded by this gene is a member of the intercellular adhesion molecule (ICAM) family. All ICAM proteins are type I transmembrane glycoproteins, contain 2-9 immunoglobulin-like C2-type domains, and bind to the leukocyte adhesion LFA-1 protein. This protein is constitutively and abundantly expressed by all leucocytes and may be the most important ligand for LFA-1 in the initiation of the immune response. It functions not only as an adhesion molecule, but also as a potent signalling molecule. [provided by RefSeq, Jul 2008] (NCBI Entrez Gene Database, 3385)

Genes (23):
- AKT1 (AKT serine/threonine kinase 1)
- CCR1 (C-C motif chemokine receptor 1)
- CD209 (CD209 molecule)
- CLEC4M (C-type lectin domain family 4 member M)
- CLEC7A (C-type lectin domain containing 7A)
- CREB1 (cAMP responsive element binding protein 1)
- CSF2 (colony stimulating factor 2)
- ICAM1 (intercellular adhesion molecule 1)
- ICAM2 (intercellular adhesion molecule 2)
- ICAM3 (intercellular adhesion molecule 3)
- IL33 (interleukin 33)
- ITGAD (integrin subunit alpha D)
- ITGAL (integrin subunit alpha L)
- ITGAM (integrin subunit alpha M)
- ITGB2 (integrin subunit beta 2)
- KIDINS220 (kinase D interacting substrate 220)
- MMP2 (matrix metallopeptidase 2)
- MMP9 (matrix metallopeptidase 9)
- MRC2 (mannose receptor C-type 2)
- NR1H2 (nuclear receptor subfamily 1 group H member 2)
- NR1H3 (nuclear receptor subfamily 1 group H member 3)
- RUNX3 (RUNX family transcription factor 3)
- TLN1 (talin 1)
